# Macrocephaly

Organism: Homo sapiens
Source: DisGeNET, curated associations
Class: Congenital Abnormality

Associated genes (11):
- TBC1D7 (TBC1 domain family member 7): score 0.62; GENOMICS_ENGLAND, ORPHANET; 2 papers
- PTEN (phosphatase and tensin homolog): score 0.50; GENOMICS_ENGLAND; 0 papers
- CHD8 (chromodomain helicase DNA binding protein 8): score 0.49; CTD; 2 papers
- CHD3 (chromodomain helicase DNA binding protein 3): score 0.44; GENOMICS_ENGLAND; 1 papers
- BRWD3 (bromodomain and WD repeat domain containing 3): score 0.43; GENOMICS_ENGLAND; 1 papers
- NFIB (nuclear factor I B): score 0.41; GENOMICS_ENGLAND; 1 papers
- CCND2 (cyclin D2): score 0.40; CTD; 1 papers
- ODC1 (ornithine decarboxylase 1): score 0.31; GENOMICS_ENGLAND; 1 papers
- THRA (thyroid hormone receptor alpha): score 0.31; GENOMICS_ENGLAND; 1 papers
- CACNA1E (calcium voltage-gated channel subunit alpha1 E): score 0.30; GENOMICS_ENGLAND; 1 papers
- TET3 (tet methylcytosine dioxygenase 3): score 0.30; GENOMICS_ENGLAND; 0 papers

UMLS: C0221355
